Organism: Homo sapiens
Source: Gene Ontology annotations
Aspect: biological process
Evidence codes: IBA biological aspect of ancestor; IDA direct assay; IEA electronic annotation; IMP mutant phenotype; ISS sequence or structural similarity

Genes annotated directly (43):
- ADM (adrenomedullin): involved in, IDA in interaction with taxon 1747 PMID:10225288
- ANG (angiogenin): involved in, IDA in interaction with taxon 1313 PMID:12548285; IBA
- APP (amyloid beta precursor protein): involved in, IDA in interaction with taxon 1280 PMID:20209079
- B2M (beta-2-microglobulin): involved in, IDA (occurs in amniotic fluid) in interaction with taxon 176281 PMID:23144825
- BPI (bactericidal permeability increasing protein): involved in, IDA in interaction with taxon 287 PMID:1937776
- BPIFA1 (BPI fold containing family A member 1): involved in, IDA PMID:23499554; IBA; IEA
- CALCA (calcitonin related polypeptide alpha): involved in, IDA in interaction with taxon 1322345 PMID:18603306
- CAMP (cathelicidin antimicrobial peptide): involved in, IDA in interaction with taxon 1322345 PMID:12759353; IDA (occurs in colonic mucosa) in interaction with taxon 1404 PMID:12860195; IDA in interaction with taxon 1280 PMID:14978112; IDA in interaction with taxon 1280 PMID:20209079; 1 more
- CTSG (cathepsin G): involved in, IDA in interaction with taxon 287 PMID:1937776
- DAO (D-amino acid oxidase): involved in, IEA
- DCD (dermcidin): involved in, IDA PMID:11694882
- DEFA1 (defensin alpha 1): involved in, IDA (occurs in colonic mucosa) in interaction with taxon 1404 PMID:12860195; IBA
- DEFA3 (defensin alpha 3): involved in, IDA (occurs in colonic mucosa) in interaction with taxon 1404 PMID:12860195; IBA
- DEFA4 (defensin alpha 4): involved in, IDA in interaction with taxon 562 PMID:2500436; IBA
- DEFB1 (defensin beta 1): involved in, IDA (occurs in colonic mucosa) in interaction with taxon 1404 PMID:12860195
- FAU (FAU ubiquitin like and ribosomal protein S30 fusion): involved in, IDA (occurs in colonic mucosa) in interaction with taxon 1404 PMID:12860195
- H2BC10 (H2B clustered histone 10): involved in, IDA (occurs in colonic mucosa) in interaction with taxon 1404 PMID:12860195; IBA
- H2BC11 (H2B clustered histone 11): involved in, IDA (occurs in colonic mucosa) in interaction with taxon 1404 PMID:12860195; IBA
- H2BC12 (H2B clustered histone 12): involved in, IDA (occurs in colonic mucosa) in interaction with taxon 1404 PMID:12860195; IBA
- H2BC12L (H2B clustered histone 12 like): involved in, IDA (occurs in colonic mucosa) in interaction with taxon 1404 PMID:12860195; IBA
- H2BC21 (H2B clustered histone 21): involved in, IDA (occurs in colonic mucosa) in interaction with taxon 1404 PMID:12860195; IBA
- HLA-A (major histocompatibility complex, class I, A): involved in, IDA in interaction with taxon 1773 PMID:25631937
- HLA-E (major histocompatibility complex, class I, E): involved in, IDA in interaction with taxon 1773 PMID:25631937
- IGHA1 (immunoglobulin heavy constant alpha 1): involved in, IDA in interaction with taxon 1086030 PMID:23250751; IBA; IEA
- IGHA2 (immunoglobulin heavy constant alpha 2 (A2m marker)): involved in, IDA in interaction with taxon 1086030 PMID:23250751; IBA; IEA
- IGHM (immunoglobulin heavy constant mu): involved in, IDA PMID:21786026
- IGKV3-20 (immunoglobulin kappa variable 3-20): involved in, IDA in interaction with taxon 1086030 PMID:23250751
- JCHAIN (joining chain of multimeric IgA and IgM): involved in, IDA in interaction with taxon 1086030 PMID:23250751
- LTF (lactotransferrin): involved in, IDA PMID:1599934; IDA (occurs in seminal fluid) PMID:18714013; IEA; IBA
- NPY (neuropeptide Y): involved in, IDA in interaction with taxon 1322345 PMID:18603306
- PLA2G1B (phospholipase A2 group IB): involved in, IDA (occurs in colonic mucosa) in interaction with taxon 1404 PMID:12860195
- PLA2G6 (phospholipase A2 group VI): involved in, IDA (occurs in seminal fluid) PMID:18714013
- RNASE3 (ribonuclease A family member 3): involved in, IDA (occurs in colonic mucosa) in interaction with taxon 1404 PMID:12860195
- RNASE4 (ribonuclease A family member 4): involved in, IMP PMID:33818125
- RNASE6 (ribonuclease A family member 6): involved in, IDA PMID:25075772; IBA
- RNASE7 (ribonuclease A family member 7): involved in, IDA PMID:25075772
- RPL39 (ribosomal protein L39): involved in, IDA (occurs in colonic mucosa) in interaction with taxon 1404 PMID:12860195
- SEMG1 (semenogelin 1): involved in, IDA (occurs in seminal fluid) PMID:18714013
- SEMG2 (semenogelin 2): involved in, IMP (occurs in seminal fluid) PMID:18714013
- SLPI (secretory leukocyte peptidase inhibitor): involved in, IDA (occurs in seminal fluid) PMID:18714013; ISS; IBA; IEA
- SPRR2A (small proline rich protein 2A): involved in, IDA PMID:34735226
- TAC1 (tachykinin precursor 1): involved in, IDA in interaction with taxon 1322345 PMID:18603306
- VIP (vasoactive intestinal peptide): involved in, IDA in interaction with taxon 1322345 PMID:18603306

Genes annotated directly: involved in, IBA (31):
- DEFA5 (defensin alpha 5)
- DEFA6 (defensin alpha 6)
- H2BC13 (H2B clustered histone 13)
- H2BC14 (H2B clustered histone 14)
- H2BC15 (H2B clustered histone 15)
- H2BC17 (H2B clustered histone 17)
- H2BC18 (H2B clustered histone 18)
- H2BC19P (H2B clustered histone 19, pseudogene)
- H2BC20P (H2B clustered histone 20, pseudogene)
- H2BC26 (H2B clustered histone 26)
- H2BC3 (H2B clustered histone 3)
- H2BC5 (H2B clustered histone 5)
- H2BC9 (H2B clustered histone 9)
- IGHD (immunoglobulin heavy constant delta)
- IGHE (immunoglobulin heavy constant epsilon)
- IGHG1 (immunoglobulin heavy constant gamma 1 (G1m marker))
- IGHG2 (immunoglobulin heavy constant gamma 2 (G2m marker))
- IGHG3 (immunoglobulin heavy constant gamma 3 (G3m marker))
- IGHG4 (immunoglobulin heavy constant gamma 4 (G4m marker))
- LPO (lactoperoxidase)
- PI3 (peptidase inhibitor 3)
- TF (transferrin)
- WFDC10A (WAP four-disulfide core domain 10A)
- WFDC10B (WAP four-disulfide core domain 10B)
- WFDC11 (WAP four-disulfide core domain 11)
- WFDC12 (WAP four-disulfide core domain 12)
- WFDC13 (WAP four-disulfide core domain 13)
- WFDC2 (WAP four-disulfide core domain 2)
- WFDC3 (WAP four-disulfide core domain 3)
- WFDC5 (WAP four-disulfide core domain 5)
- WFDC9 (WAP four-disulfide core domain 9)

Complexes and other annotated entities (1):
- Dermcidin antimicrobial peptide complex: involved in, IDA PMID:11694882

Further genes annotated to more specific terms (6):
- KLK7 (kallikrein related peptidase 7)
- DMBT1 (deleted in malignant brain tumors 1)
- ELANE (elastase, neutrophil expressed)
- KLK5 (kallikrein related peptidase 5)
- FGA (fibrinogen alpha chain)
- FGB (fibrinogen beta chain)

GO term: antibacterial humoral response
An immune response against bacteria mediated through a body fluid. Examples of this process are the antibacterial humoral responses in Mus musculus and Drosophila melanogaster.
Identifier: GO:0019731
Parent terms: is a antimicrobial humoral response; is a defense response to bacterium
Child terms with annotated genes: antibacterial peptide production (3); induction of bacterial agglutination (4)
